GO:0090575
Homo sapiens, Enrichr library Jensen COMPARTMENTS

Set type: proteins located in a subcellular compartment
Resource: http://compartments.jensenlab.org/

Genes (101):
- ARNT (aryl hydrocarbon receptor nuclear translocator)
- ASCL1 (achaete-scute family bHLH transcription factor 1)
- ASCL2 (achaete-scute family bHLH transcription factor 2)
- ASCL3 (achaete-scute family bHLH transcription factor 3)
- ASCL4 (achaete-scute family bHLH transcription factor 4)
- ASCL5 (achaete-scute family bHLH transcription factor 5)
- ATF1 (activating transcription factor 1)
- ATF4 (activating transcription factor 4)
- CARM1 (coactivator associated arginine methyltransferase 1)
- CBFB (core-binding factor subunit beta)
- CCNH (cyclin H)
- CDK7 (cyclin dependent kinase 7)
- CEBPA (CCAAT enhancer binding protein alpha)
- CEBPB (CCAAT enhancer binding protein beta)
- CREB1 (cAMP responsive element binding protein 1)
- CTNNB1 (catenin beta 1)
- DDIT3 (DNA damage inducible transcript 3)
- E2F1 (E2F transcription factor 1)
- ERCC1 (ERCC excision repair 1, endonuclease non-catalytic subunit)
- ERCC2 (ERCC excision repair 2, TFIIH core complex helicase subunit)
- ERCC3 (ERCC excision repair 3, TFIIH core complex helicase subunit)
- ERCC4 (ERCC excision repair 4, endonuclease catalytic subunit)
- FOXH1 (forkhead box H1)
- GATA4 (GATA binding protein 4)
- GTF2A1 (general transcription factor IIA subunit 1)
- GTF2A1L (general transcription factor IIA subunit 1 like)
- GTF2A2 (general transcription factor IIA subunit 2)
- GTF2B (general transcription factor IIB)
- GTF2E1 (general transcription factor IIE subunit 1)
- GTF2E2 (general transcription factor IIE subunit 2)
- GTF2F1 (general transcription factor IIF subunit 1)
- GTF2F2 (general transcription factor IIF subunit 2)
- GTF2H1 (general transcription factor IIH subunit 1)
- GTF2H2 (general transcription factor IIH subunit 2)
- GTF2H3 (general transcription factor IIH subunit 3)
- GTF2H4 (general transcription factor IIH subunit 4)
- GTF2H5 (general transcription factor IIH subunit 5)
- HAND1 (heart and neural crest derivatives expressed 1)
- HIF1A (hypoxia inducible factor 1 subunit alpha)
- HIPK2 (homeodomain interacting protein kinase 2)
- HMGA1 (high mobility group AT-hook 1)
- HNRNPAB (heterogeneous nuclear ribonucleoprotein A/B)
- HYAL2 (hyaluronidase 2)
- ING2 (inhibitor of growth family member 2)
- KAT2A (lysine acetyltransferase 2A)
- LEF1 (lymphoid enhancer binding factor 1)
- MED10 (mediator complex subunit 10)
- MED14 (mediator complex subunit 14)
- MED18 (mediator complex subunit 18)
- MED31 (mediator complex subunit 31)
- MED4 (mediator complex subunit 4)
- MED6 (mediator complex subunit 6)
- MMS19 (MMS19 cytosolic iron-sulfur assembly component)
- MNAT1 (MNAT1 component of CDK activating kinase)
- MYF5 (myogenic factor 5)
- MYF6 (myogenic factor 6)
- NEUROD1 (neuronal differentiation 1)
- NFYA (nuclear transcription factor Y subunit alpha)
- NFYB (nuclear transcription factor Y subunit beta)
- NFYC (nuclear transcription factor Y subunit gamma)
- NKX2-5 (NK2 homeobox 5)
- NONO (non-POU domain containing octamer binding)
- NR1H3 (nuclear receptor subfamily 1 group H member 3)
- NR5A1 (nuclear receptor subfamily 5 group A member 1)
- NR5A2 (nuclear receptor subfamily 5 group A member 2)
- PPARG (peroxisome proliferator activated receptor gamma)
- RB1 (RB transcriptional corepressor 1)
- RXRA (retinoid X receptor alpha)
- SMAD2 (SMAD family member 2)
- SMAD4 (SMAD family member 4)
- STAT3 (signal transducer and activator of transcription 3)
- SUPT3H (SPT3 homolog, SAGA and STAGA complex component)
- TADA3 (transcriptional adaptor 3)
- TAF1 (TATA-box binding protein associated factor 1)
- TAF10 (TATA-box binding protein associated factor 10)
- TAF11 (TATA-box binding protein associated factor 11)
- TAF12 (TATA-box binding protein associated factor 12)
- TAF13 (TATA-box binding protein associated factor 13)
- TAF1L (TATA-box binding protein associated factor 1 like)
- TAF2 (TATA-box binding protein associated factor 2)
- TAF3 (TATA-box binding protein associated factor 3)
- TAF4 (TATA-box binding protein associated factor 4)
- TAF4B (TATA-box binding protein associated factor 4b)
- TAF5 (TATA-box binding protein associated factor 5)
- TAF5L (TATA-box binding protein associated factor 5 like)
- TAF6 (TATA-box binding protein associated factor 6)
- TAF7 (TATA-box binding protein associated factor 7)
- TAF7L (TATA-box binding protein associated factor 7 like)
- TAF8 (TATA-box binding protein associated factor 8)
- TAF9 (TATA-box binding protein associated factor 9)
- TAF9B (TATA-box binding protein associated factor 9b)
- TBP (TATA-box binding protein)
- TBPL1 (TATA-box binding protein like 1)
- TCEA1 (transcription elongation factor A1)
- TCF12 (transcription factor 12)
- TCF3 (transcription factor 3)
- TCF7L2 (transcription factor 7 like 2)
- TRIM28 (tripartite motif containing 28)
- TRRAP (transformation/transcription domain associated protein)
- VDR (vitamin D receptor)
- WWOX (WW domain containing oxidoreductase)
